Organism: Homo sapiens
Source: Enrichr library Virus-Host PPI P-HIPSTer 2020
Set type: human proteins that interact, or are predicted to interact, with a virus or viral protein
Resource: http://phipster.org/

Genes (21):
- APP (amyloid beta precursor protein)
- ARHGEF4 (Rho guanine nucleotide exchange factor 4)
- ATM (ATM serine/threonine kinase)
- BAG3 (BAG cochaperone 3)
- ELAVL1 (ELAV like RNA binding protein 1)
- FN1 (fibronectin 1)
- GRB2 (growth factor receptor bound protein 2)
- RB1 (RB transcriptional corepressor 1)
- RBL1 (RB transcriptional corepressor like 1)
- RBL2 (RB transcriptional corepressor like 2)
- SFN (stratifin)
- SRC (SRC proto-oncogene, non-receptor tyrosine kinase)
- STAT1 (signal transducer and activator of transcription 1)
- STAT3 (signal transducer and activator of transcription 3)
- VCAM1 (vascular cell adhesion molecule 1)
- YWHAB (tyrosine 3-monooxygenase/tryptophan 5-monooxygenase activation protein beta)
- YWHAE (tyrosine 3-monooxygenase/tryptophan 5-monooxygenase activation protein epsilon)
- YWHAG (tyrosine 3-monooxygenase/tryptophan 5-monooxygenase activation protein gamma)
- YWHAH (tyrosine 3-monooxygenase/tryptophan 5-monooxygenase activation protein eta)
- YWHAQ (tyrosine 3-monooxygenase/tryptophan 5-monooxygenase activation protein theta)
- YWHAZ (tyrosine 3-monooxygenase/tryptophan 5-monooxygenase activation protein zeta)

Set: Human papillomavirus type 153 E6 protein (gene: E6)
